nuclear type mitochondrial complex I deficiency 13
Danio rerio, Alliance of Genome Resources disease annotations

A nuclear type mitochondrial complex I deficiency that has material basis in homozygous or compound heterozygous mutation in the NDUFA2 gene on chromosome 5q31.3.

Identifier: DOID:0112076
Synonyms: MC1DN13; NDUFA2-related condition
Parent terms: is a autosomal recessive disease; is a nuclear type mitochondrial complex I deficiency
Evidence codes: IEA electronic annotation

Associated genes (1):
- ndufa2 (NADH:ubiquinone oxidoreductase subunit A2): implicated via orthology, IEA based on NDUFA2 (Hsa)
